BARHL1 (BarH like homeobox 1)
Homo sapiens, ChEA3 tissue library, innate immunity

Content: genes co-expressed with the factor in samples of this tissue

Co-expressed genes (300):
CKS1BP5, NPBWR2, RP11-760D2.9, RP4-706A16.3, RP11-166J22.1, DADB-127H9.10, CTB-60B18.23, RPL36A, DAZAP1, UBE2WP1, LCE2C, RPL21P13, LOXHD1, ATAD3B, RPS4XP3, PUS1, C14orf39, AL589743.1, RP11-299H22.3, FABP9, RPL37A, BOP1, HS3ST6, MARK2P13, RP11-496H15.2,
RRP1, ATAD3A, BNIP3P23, RP11-648L3.1, PPAN, B3GNT2P1, BNIP3P4, EIF1P2, CACTIN, RTN4RL2, RP11-77I22.4, DCAF8L2, ISCA2P1, RP11-361A23.3, OR7E89P, RPL9, RP11-6K23.1, RP11-1017G21.3, ADRM1, CAPN15, MICALL2, FNTAP2, RBM19, DEFA5, FIZ1,
OSGIN1, RPL27A, SNRNP70, PMM2, GATA2, INO80B, OR5M5P, ANKRD30BL, RP11-421N8.1, PTRH2, DHX34, AGAP6, SFTPC, GNL2, CCL20, MSH4, ZBTB12BP, AC006116.20, SNRPCP16, LYPLA2P3, SLC52A2, RTEL1-TNFRSF6B, PRB4, MAP2K7, FBXL19,
TAF1D, CTU1, PUM3, TOMM40, PFDN6, PRR22, ZNF598, PES1, RP11-659P15.2, MPZ, KCNV2, SMG5, CCNB1IP1P1, AC009963.4, OLIG2, PPRC1, RP11-299H22.4, UBALD1, EIF3B, MRPL52, SLCO4A1, URB1, CTD-2135J3.4, H4C11, AC097721.1,
EIF2S2, KCNJ13, MRPL2, RP11-508N22.9, NOC2L, RPL36, AL590762.11, PDHA1P1, NPLOC4, PDF, UBE2M, DOT1L, IRGQ, MED15, TRIR, BYSL, MRTO4, ZNF324, RP11-321E8.8, EIF5AP3, CTD-2224J9.4, RPL37P10, RPF2, RP11-1007J8.1, H4C8,
RPSAP20, U51561.1, GATAD2A, ARF1P2, DESI1, HIGD1AP18, PMS2P3, SH3BP2, TGFB1, RPL28, H2AC19, RP11-58A11.2, EIF2B5, SLX9, H2AZP4, PSMD8, RP11-317B3.2, HGS, CMTM1, RNF126, ZBTB7A, RNF220, SNAPC4, DUS1L, POLR3H,
RPL35A, HSF1, POU2F2, RP3-405J10.2, CTC-487M23.8, TEX13B, RAB40C, FGFRL1, NOC4L, UBE2I, CICP16, TEX13A, DOHH, EMD, RP11-686G8.1, TXNL4A, TBCAP1, H2BC11, RP11-486B10.4, ABBA01000934.1, REXO1, SPRR3, RP11-162G10.1, ATG4B, HIVEP3,
ARAP3, PHRF1, CBARP, CTSG, RP11-312P21.2, ZNF513, PSMB2, PTRH1, PABPN1, PRR23B, NXF3, IGKV1OR2-2, RPL12, RRP36, TRMT1, METTL1, ZNF668, H2BC4, FBXL13, CTB-75G16.1, SPINT3, TPST2P1, TUBB4B, POLR3E, RP11-885L14.1,
KRT27, RPS4XP1, RAD23A, KRTAP12-4, RBPJL, DUXAP9, TIMP1, ERF, ZNF787, RRN3P2, RPS17, RP11-259G18.2, PVRIG2P, SLC25A39P1, HMGXB3, TNFRSF4, KLF3P1, DDA1, REXO4, AL365181.1, NCLN, EFHD2, RRP12, PPAN-P2RY11, N4BP3,
UXS1, HNRNPA1P68, RP11-616K22.1, U82695.9, AC073135.3, ZNF593, CTAGE8, TIMM50, GRPEL1, BTBD10P2, CTB-63M22.1, KCTD13, OPA3, CLUH, RPS4XP20, AC004980.7, GFI1, AC009274.6, ATF4, GRWD1, RP11-792A8.1, FP325331.1, UBALD2, RPS24, RP4-800G7.3,
PAQR6, CEP85, RP11-428F18.2, ALYREF, SETD1A, PBX4, SNRPA, RRP9, UBA52, SPDYE5, PINX1, TRIB1, BRPF1, MMP24OS, PNKP, NOP14, TBC1D20, RABGGTB, BSX, HNRNPAB, RP11-160C18.4, LPAR2, PAM16, RP11-392A14.9, CTDP1,
RPL27, ABCD1P3, NIFK, TMEM259, KRT18P60, RPS8, JSRP1, SRRT, TIMM44, GSK3A, RP11-718B12.1, LRP5L, PSMC5, DNASE1L2, KMT2B, RP11-107K17.2, PPP1R35, NPRL3, LYAR, H4C2, UTP14A, ZNF579, MYO19, RP3-461F17.3, EEF1B2P7
